Gene list: s100a14
Organism: Homo sapiens
Source: Harmonizome dataset GeneRIF Biological Term Annotations
Set type: biological term
Association: gene-biological term associations from literature-supported statements describing functions of genes
Measurement: association by literature curation
S100 calcium binding protein A14. This gene encodes a member of the S100 protein family which contains an EF-hand motif and binds calcium. The gene is located in a cluster of S100 genes on chromosome 1. Levels of the encoded protein have been found to be lower in cancerous tissue and associated with metastasis suggesting a tumor suppressor function (PMID: 19956863, 19351828). [provided by RefSeq, Dec 2011] (NCBI Entrez Gene Database, 57402)

Genes (6):
ERBB2 JUNB MMP2 S100A14 S100A4 TP53
